Norovirus Hu/Norwalk/20047/2009/VNM capsid protein VP1 (gene: VP1)
Homo sapiens, Enrichr library Virus-Host PPI P-HIPSTer 2020

Set type: human proteins that interact, or are predicted to interact, with a virus or viral protein
Resource: http://phipster.org/

Genes (51):
- AP2A1 (adaptor related protein complex 2 subunit alpha 1)
- APP (amyloid beta precursor protein)
- ATM (ATM serine/threonine kinase)
- B2M (beta-2-microglobulin)
- BRCA1 (BRCA1 DNA repair associated)
- CD8A (CD8 subunit alpha)
- CDK2 (cyclin dependent kinase 2)
- CSNK2A1 (casein kinase 2 alpha 1)
- CTNNB1 (catenin beta 1)
- EGFR (epidermal growth factor receptor)
- ENO1 (enolase 1)
- ERBB2 (erb-b2 receptor tyrosine kinase 2)
- ERBB3 (erb-b2 receptor tyrosine kinase 3)
- EZR (ezrin)
- FN1 (fibronectin 1)
- GRB2 (growth factor receptor bound protein 2)
- GRK2 (G protein-coupled receptor kinase 2)
- HLA-A (major histocompatibility complex, class I, A)
- HSPA5 (heat shock protein family A (Hsp70) member 5)
- IGSF8 (immunoglobulin superfamily member 8)
- ITGA4 (integrin subunit alpha 4)
- LGALS1 (galectin 1)
- MSN (moesin)
- NFKB1 (nuclear factor kappa B subunit 1)
- NPM1 (nucleophosmin 1)
- PIK3R1 (phosphoinositide-3-kinase regulatory subunit 1)
- PSMB6 (proteasome 20S subunit beta 6)
- PSMB9 (proteasome 20S subunit beta 9)
- RELA (RELA proto-oncogene, NF-kB subunit)
- SFN (stratifin)
- SQSTM1 (sequestosome 1)
- SRC (SRC proto-oncogene, non-receptor tyrosine kinase)
- STAT1 (signal transducer and activator of transcription 1)
- STAT3 (signal transducer and activator of transcription 3)
- SUMO1 (small ubiquitin like modifier 1)
- SUMO2 (small ubiquitin like modifier 2)
- TARS1 (threonyl-tRNA synthetase 1)
- TERF1 (telomeric repeat binding factor 1)
- TERF2 (telomeric repeat binding factor 2)
- THBS1 (thrombospondin 1)
- TRIB3 (tribbles pseudokinase 3)
- TRIM21 (tripartite motif containing 21)
- UBC (ubiquitin C)
- UBD (ubiquitin like modifier D)
- VCAM1 (vascular cell adhesion molecule 1)
- YWHAB (tyrosine 3-monooxygenase/tryptophan 5-monooxygenase activation protein beta)
- YWHAE (tyrosine 3-monooxygenase/tryptophan 5-monooxygenase activation protein epsilon)
- YWHAG (tyrosine 3-monooxygenase/tryptophan 5-monooxygenase activation protein gamma)
- YWHAH (tyrosine 3-monooxygenase/tryptophan 5-monooxygenase activation protein eta)
- YWHAQ (tyrosine 3-monooxygenase/tryptophan 5-monooxygenase activation protein theta)
- YWHAZ (tyrosine 3-monooxygenase/tryptophan 5-monooxygenase activation protein zeta)
